Organism: Mus musculus
Source: miEAA, miRWalk Organs mature

microRNAs (2):
mmu-miR-1a-3p mmu-miR-206-3p

microRNA set: Satellite Cells Skeletal Muscle
